Set: cone-rod dystrophy
Species: Homo sapiens
Database: Enrichr library Jensen DISEASES
Set type: genes associated with a disease
Resource: http://diseases.jensenlab.org/

Genes (23):
- ADAM9 (ADAM metallopeptidase domain 9)
- KCNV2 (potassium voltage-gated channel modifier subfamily V member 2)
- POC1B (POC1 centriolar protein B)
- UNC119 (unc-119 lipid binding chaperone)
- CACNA1F (calcium voltage-gated channel subunit alpha1 F)
- PRPH2 (peripherin 2)
- CRX (cone-rod homeobox)
- ABCA4 (ATP binding cassette subfamily A member 4)
- RIMS1 (regulating synaptic membrane exocytosis 1)
- CFAP418 (cilia and flagella associated protein 418)
- RPGRIP1 (RPGR interacting protein 1)
- RAB28 (RAB28, member RAS oncogene family)
- GUCY2D (guanylate cyclase 2D, retinal)
- PITPNM3 (PITPNM family member 3)
- TTLL5 (tubulin tyrosine ligase like 5)
- PCYT1A (phosphate cytidylyltransferase 1A, choline)
- ALMS1 (ALMS1 centrosome and basal body associated protein)
- DRAM2 (DNA damage regulated autophagy modulator 2)
- CDHR1 (cadherin related family member 1)
- CNNM4 (cyclin and CBS domain divalent metal cation transport mediator 4)
- PROM1 (prominin 1)
- RAX2 (retina and anterior neural fold homeobox 2)
- SEMA4A (semaphorin 4A)
